Apis florea: curated Gene Ontology annotations
Source: UniProt-GOA
Evidence codes: ISS sequence or structural similarity

mitochondrial inner membrane (cellular component, GO:0005743)
- COII (Cytochrome c oxidase subunit 2): located in, ISS

cytochrome-c oxidase activity (molecular function, GO:0004129)
- COII: enables, ISS
